positive regulation of antigen processing and presentation of peptide antigen via MHC class II
Macaca mulatta, Gene Ontology annotations

Any process that activates or increases the frequency, rate, or extent of antigen processing and presentation of peptide antigen via MHC class II.

Identifier: GO:0002588
Synonyms: positive regulation of peptide antigen processing and presentation via MHC class II; up regulation of antigen processing and presentation of peptide antigen via MHC class II; up-regulation of antigen processing and presentation of peptide antigen via MHC class II; upregulation of antigen processing and presentation of peptide antigen via MHC class II
Parent terms: is a positive regulation of antigen processing and presentation of peptide or polysaccharide antigen via MHC class II; is a positive regulation of antigen processing and presentation of peptide antigen; is a regulation of antigen processing and presentation of peptide antigen via MHC class II
Regulates: positively regulates antigen processing and presentation of peptide antigen via MHC class II
Aspect: biological process
Evidence codes: IEA electronic annotation

Genes annotated directly (2):
- PYCARD (PYD and CARD domain containing): involved in, IEA
- TREM2 (triggering receptor expressed on myeloid cells 2): involved in, IEA
